# negative regulation of telomere maintenance via recombination

Organism: Gallus gallus
Source: Gene Ontology annotations
Aspect: biological process
Evidence codes: IBA biological aspect of ancestor

Any process that stops, prevents, or reduces the frequency, rate or extent of a recombinational process involved in the maintenance of proper telomeric length.

Genes annotated directly (1):
- TERF2 (telomeric repeat binding factor 2): involved in, IBA

Identifier: GO:0032208
Synonyms: down regulation of telomere maintenance via recombination; down-regulation of telomere maintenance via recombination; downregulation of telomere maintenance via recombination
Parent terms: is a negative regulation of telomere maintenance; is a regulation of telomere maintenance via recombination; is a negative regulation of mitotic recombination; is a negative regulation of DNA recombination at telomere
Regulates: negatively regulates telomere maintenance via recombination
